Organism: Danio rerio
Source: Alliance of Genome Resources disease annotations
Evidence codes: IEA electronic annotation

Associated genes (1):
- sepsecs (Sep (O-phosphoserine) tRNA:Sec (selenocysteine) tRNA synthase): implicated via orthology, IEA based on SEPSECS (Hsa)

Disease: pontocerebellar hypoplasia type 2D
A pontocerebellar hypoplasia that is characterized by progressive microcephaly, profound intellectual disability, spasticity and seizure, has material basis in autosomal recessive inheritance of mutation in the SEPSECS gene.
Identifier: DOID:0060270
Synonyms: CEREBELLOCEREBRAL ATROPHY, PROGRESSIVE; PCCA; PCH2D
Parent terms: is a autosomal recessive disease; is a pontocerebellar hypoplasia type 2
